Organism: Canis lupus familiaris
Source: Gene Ontology annotations
Aspect: biological process
Evidence codes: IBA biological aspect of ancestor; IEA electronic annotation

Genes annotated directly: involved in, IBA; IEA (7):
LAMTOR3, SH3BP4, A0A8I3PBX9, LOC102156380, LAMTOR5, A0A8I3RXC8, RPTOR

Genes annotated directly: involved in, IEA (28):
- MIR224 (microRNA mir-224)
- IPO5 (importin 5)
- CAPN2 (calpain 2)
- LAMTOR4 (late endosomal/lysosomal adaptor, MAPK and MTOR activator 4)
- SESN2 (sestrin 2)
- MIR342 (microRNA mir-342)
- MIR545 (microRNA mir-545)
- SESN3 (sestrin 3)
- RRAGB (Ras related GTP binding B)
- SLC38A9 (solute carrier family 38 member 9)
- MIR455 (microRNA mir-455)
- KLHL22 (kelch like family member 22)
- GLRA1 (glycine receptor alpha 1)
- NEURL1 (neuralized E3 ubiquitin protein ligase 1)
- ATP6V0C (ATPase H+ transporting V0 subunit c)
- MIR421 (microRNA mir-421)
- ATP6V0D1 (ATPase H+ transporting V0 subunit d1)
- MTOR (mechanistic target of rapamycin kinase)
- RRAGA (Ras related GTP binding A)
- ATP6AP1 (ATPase H+ transporting accessory protein 1)
- MIR95 (microRNA mir-95)
- GLRA2 (glycine receptor alpha 2)
- LAMTOR1 (late endosomal/lysosomal adaptor, MAPK and MTOR activator 1)
- RRAGD (Ras related GTP binding D)
- ATP6V1D (ATPase H+ transporting V1 subunit D)
- CPEB3 (cytoplasmic polyadenylation element binding protein 3)
- ATP6V1A (ATPase H+ transporting V1 subunit A)
- RRAGC (Ras related GTP binding C)

Complexes and other annotated entities (3):
- familiaris (dog) miRNA (ENSCAFG00000057479.1): involved in, IEA
- familiaris (dog) Cfa-Mir-342_pre stem-loop: involved in, IEA
- familiaris (dog) Cfa-Mir-455-v2_pre stem-loop: involved in, IEA

Further genes annotated to more specific terms (8):
CASTOR1, SESN1, EP300, SAMTOR, UBR1, MAT2A, PRMT1, CASTOR2

GO term: cellular response to amino acid stimulus
Any process that results in a change in state or activity of a cell (in terms of movement, secretion, enzyme production, gene expression, etc.) as a result of an amino acid stimulus. An amino acid is a carboxylic acids containing one or more amino groups.
Identifier: GO:0071230
Synonyms: cellular response to amino acid
Parent terms: is a response to amino acid; is a cellular response to acid chemical
Child terms with annotated genes: cellular response to methionine (4); cellular response to L-leucine (9); cellular response to L-arginine (2)
